connective tissue development
Canis lupus familiaris, Gene Ontology annotations

The progression of a connective tissue over time, from its formation to the mature structure.

Identifier: GO:0061448
Parent terms: is a tissue development; is a animal gross anatomical part developmental process
Child terms with annotated genes: growth plate cartilage development (6); tendon development (2); cartilage development (43); adipose tissue development (10); prostate gland stromal morphogenesis (1); glomerular mesangium development (5)
Aspect: biological process
Evidence codes: IEA electronic annotation

Genes annotated directly (1):
- SLC39A13 (solute carrier family 39 member 13): involved in, IEA

Further genes annotated to more specific terms (60):
ACTA2, ADAMTS12, ADAMTS7, ARID5B, ATF2, BMP4, BMPR1A, BMPR2, CCN3, CD34, CER1, COMP, CREB3L2, CRIP1, DDRGK1, DGAT2, EPYC, FGF4, FGFR3, GATA3, GDF5, GPR82, HES5, HRAS, ITGB8,
LRP5, MUSTN1, NFATC2, NFIB, NOG, NOTCH1, NPPC, NPR2, OGN, OPTC, OSR1, OTOR, PAXIP1, PDGFB, PDGFRB, RASAL2, RUNX1, RUNX2, RUNX3, SH3PXD2B, SLC26A2, SNORC, SOX9, SPTLC2, STC1,
SULF1, SULF2, TGFB1, TGFBR2, TRIP11, TRPV4, WNT2B, WNT5B, ZBTB16, ZNF516
